Organism: Caenorhabditis elegans
Source: Gene Ontology annotations
Aspect: cellular component
Evidence codes: IBA biological aspect of ancestor; IEA electronic annotation; IMP mutant phenotype; TAS traceable author statement

Genes annotated directly (3):
- crn-3: part of, TAS PMID:12718884; IEA
- Y51H7C.7 (Nuclear nucleic acid-binding protein C1D): part of, IBA
- crn-5: part of, IMP PMID:12718884

Genes annotated directly: part of, IEA (4):
- exos-1
- exos-2
- exos-3
- exos-9

Further genes annotated to more specific terms (5):
exos-7, exos-4.2, dis-3, exos-4.1, exos-8

GO term: exosome (RNase complex)
A ribonuclease complex that has 3-prime to 5-prime exoribonuclease activity and possibly endoribonuclease activity, producing 5-prime-phosphomonoesters. Participates in a multitude of cellular RNA processing and degradation events preventing nuclear export and/or translation of aberrant RNAs. Restricted to processing linear and circular single-stranded RNAs (ssRNA) only. RNAs with complex secondary structures may have to be unwound or pre-processed by co-factors prior to entering the complex, esp if the 3-prime end is structured.
Identifier: GO:0000178
Synonyms: exosome (ribonucleasease complex); exosome multienzyme ribonuclease complex
Parent terms: is a exoribonuclease complex; part of intracellular anatomical structure
Child terms with annotated genes: nuclear exosome (RNase complex) (11); cytoplasmic exosome (RNase complex) (10)
